Disease: Generalized pustular psoriasis
Species: Homo sapiens
Database: Orphanet rare diseases and associated genes
Description: Generalized pustular psoriasis is a severe inflammatory skin disease that can be life-threatening and that is characterized by recurrent episodes of high fever, fatigue, episodic erythematous cutaneous eruptions with sterile cutaneous pustules formation on various parts of the body, and neutrophil leukocytosis.
Identifier: ORPHA:247353
Parent terms: is a Other genetic epidermal disease; is a Other epidermal disorder

Associated genes (2):
- AP1S3 (adaptor related protein complex 1 subunit sigma 3): disease-causing germline mutation(s), PMID:24791904
- IL36RN (interleukin 36 receptor antagonist): disease-causing germline mutation(s) (loss of function), PMID:21839423
